Organism: Homo sapiens
Source: Enrichr library MAGMA Drugs and Diseases
Set type: genes mapped to variants associated with a trait
Resource: https://github.com/nybell/drugsets/tree/main/DATA/GENESETS

Genes (17):
- ADH1C (alcohol dehydrogenase 1C (class I), gamma polypeptide)
- CES1 (carboxylesterase 1)
- COX4I1 (cytochrome c oxidase subunit 4I1)
- COX5A (cytochrome c oxidase subunit 5A)
- COX5B (cytochrome c oxidase subunit 5B)
- COX6A2 (cytochrome c oxidase subunit 6A2)
- COX6B1 (cytochrome c oxidase subunit 6B1)
- COX6C (cytochrome c oxidase subunit 6C)
- COX7A1 (cytochrome c oxidase subunit 7A1)
- COX7B (cytochrome c oxidase subunit 7B)
- COX7C (cytochrome c oxidase subunit 7C)
- COX8A (cytochrome c oxidase subunit 8A)
- ESRRG (estrogen related receptor gamma)
- FABP6 (fatty acid binding protein 6)
- FECH (ferrochelatase)
- GPBAR1 (G protein-coupled bile acid receptor 1)
- PLA2G1B (phospholipase A2 group IB)

Gene set: Zellweger Syndrome
